# Radial glial cell, Embryonic brain

Organism: Mus musculus
Source: CellMarker 2.0
Tissue: Embryonic brain
Condition: normal

Marker genes (1):
- Slc1a3 (solute carrier family 1 (glial high affinity glutamate transporter), member 3): experiment (PMID 30770253)

Cell Ontology: CL:0000101
Papers: Multimodal Single-Cell Analysis Reveals Physiological Maturation in the Developing Human Neocortex. Neuron 2019 (PMID 30770253)
